Inflammatory disease of breast
Homo sapiens, Enrichr library PheWeb 2019

Set type: genes mapped to variants associated with a trait
Resource: http://pheweb.sph.umich.edu/

Genes (21):
EHMT1, RP11-180C1.1, MCTP1, LMF1, BCKDHB, FCRL5, DUSP22, MDGA2, SYT16, TBC1D16, ECT2, TSPAN18, IFNE, ARID1B, ING1, GLRA1, SLC14A2, ADAMTS18, MRO, ILF3, PNPLA7
